# Cdk9 (Cyclin-dependent kinase 9)

Organism: Drosophila melanogaster
Source: TFLink, small- and large-scale evidence

Targets (1):
- zfh2 (Zn finger homeodomain 2)
